PMC5949367-Table 1.DOCX-0-EPHB6 EPHB6
Homo sapiens, Enrichr library Rummagene kinases

Study: PMC5949367
Set type: gene sets mined from supplementary tables of open-access papers
Resource: https://rummagene.com/

Genes (109):
AMER1, CEP43, EPS15, ERBB2, ERBB3, ERBB4, ERC1, ERCC1, ERCC2, ERCC3, ERCC4, ERCC5, ERCC6, ERCC8, ERG, ETV1, ETV4, ETV5, ETV6, EWSR1, EXO1, EXT1, EXT2, EZH2, FAN1,
FANCA, FANCB, FANCC, FANCD2, FANCE, FANCF, FANCG, FANCI, FANCL, FANCM, FAS, FBH1, FBXO11, FBXW7, FCGR2A, FCGR2B, FCGR2C, FEN1, FEV, FGF23, FGFR1, FGFR2, FGFR3, FGFR4, FH,
FHIT, FHL1, FIP1L1, FKBP1B, FKBP9, FLCN, FLI1, FLT1, FLT3, FLT4, FNBP1, FOLR1, FOXC1, FOXL2, FOXO1, FOXO3, FOXO4, FOXP1, FSTL3, FUBP1, FUS, FZR1, GALNT12, GALNT3, GAS7,
GATA1, GATA2, GATA3, GEN1, GLMN, GMPS, GNA11, GNAQ, GNAS, GOLGA5, GOPC, GPC3, GPHN, GREM1, GSTM1, GSTM5, GTF2H1, GTF2H2, GTF2H2C, GTF2H2C_2, GTF2H3, GTF2H4, GTF2H5, GUCY1A2, H2AJ,
HDAC3, HDAC8, NUTM2A, NUTM2B, NUTM2D, NUTM2E, NUTM2F, NUTM2G, TENT5C
